# Ebola 120 min

Organism: Homo sapiens
Source: Enrichr library Enrichr Users Contributed Lists 2020
Set type: gene lists contributed by users
Resource: https://maayanlab.cloud/Enrichr

Genes (184):
ABHD2, AHNAK, ALDOC, ALG13, ALOX15B, ANGEL2, ANKRD37, ARMC8, ARRDC3, ARSG, AVPI1, B3GNT5, BAG3, BANP, BBX, BNIP3L, BRWD1, CAB39L, CAMK2G, CD300A, CD53, CD55, CEP170, CHAC2, CHCHD7,
CHD2, CHST11, CLK3, CLN8, CLOCK, CNOT6L, COMMD5, CRLF2, CRLF3, CYBRD1, DEF6, DNAJB2, DNAJC6, DUSP10, DYRK2, EEF2K, EGLN1, EHD1, ELP3, ENO2, ETNK1, EXOSC6, FAM43A, FAM76B, FARP2,
FBXO9, FLT1, FOSL2, FYN, GCNT1, GDPD1, GGA2, GPI, GTPBP2, GYS1, HACE1, HIP1, HK2, HM13, HSPH1, IL16, ITGA5, ITPR1, JUN, JUNB, KCTD11, KISS1R, KLHL24, KLHL28, LILRA1,
LILRA2, LILRA3, LILRA4, LILRA6, LILRB1, LILRB2, LILRB5, LIMK1, LRRFIP1, LYST, MAN1C1, MAT2A, MBNL2, MGAT2, MGAT4A, MITF, MKLN1, MOSPD1, MRPS16, MSC, MTSS1, MXI1, NAGS, NAIP, NDRG1,
NET1, NKTR, NOL3, NSMCE4A, NUB1, NUP35, OXR1, P4HA1, PAIP1, PARP9, PCSK7, PCTP, PDK1, PERP, PFKFB4, PHC2, PHF21A, PIGA, PIGW, PPARD, PPFIBP1, PPIL4, PPME1, PREPL, PRKD3,
PRPF38A, PSMA3, PSMB9, PTPN2, RAP2B, RHOT1, RIN3, RIPK1, RNASE4, RNF157, RNF213, RRS1, RXRA, RYK, SERTAD2, SETMAR, SIGLEC10, SIGLEC11, SIGLEC16, SLC12A9, SLC25A13, SLC25A37, SLC2A1, SLC2A14, SLC2A3,
SNAPC1, SPRED2, SPTBN1, SSBP2, STIL, STRN3, SUFU, TDRD6, TFB2M, THAP2, TLR4, TMCC1, TMEFF2, TMEM107, TMEM51, TMEM65, TNFSF10, TPM1, TRIM59, TSLIG3A, TXNDC5, UBL3, UGCG, USP11, USP37,
USP46, VEGFA, VGLL4, WSB1, ZFP36, ZFP90, ZNF397, ZNF407, ZNF670
